Gene list: Nontoxic Goiter
Species: Homo sapiens
Database: Harmonizome dataset DisGeNET Gene-Disease Associations
Link: https://www.disgenet.org/browser/0/1/0/C0221777
Set type: disease
Association: gene-disease associations curated from genetic association studies
Measurement: genetic association by data aggregation from genome-wide association and other genetic association studies

Genes (13):
- SLC26A4 (solute carrier family 26 member 4)
- DICER1 (dicer 1, ribonuclease III)
- TGFB1 (transforming growth factor beta 1)
- TNF (tumor necrosis factor)
- PRDM6 (PR/SET domain 6)
- TG (thyroglobulin)
- AMELX (amelogenin X-linked)
- COL1A1 (collagen type I alpha 1 chain)
- COL3A1 (collagen type III alpha 1 chain)
- MARCHF8 (membrane associated ring-CH-type finger 8)
- PELI1 (pellino E3 ubiquitin protein ligase 1)
- MLXIP (MLX interacting protein)
- MYLIP (myosin regulatory light chain interacting protein)
